microRNA set: positive regulation of CD4-positive alpha-beta T cell proliferation
Species: Homo sapiens
Database: miEAA, miRPathDB GO Biological process mature

microRNAs (2):
- hsa-miR-101-3p
- hsa-miR-582-5p
